Organism: Drosophila melanogaster
Source: Gene Ontology annotations
Aspect: biological process
Evidence codes: IGI genetic interaction; IMP mutant phenotype

Genes annotated directly (2):
- shi (shibire): involved in, IGI with jar PMID:12432073
- jar (jaguar): involved in, IGI with shi PMID:12432073; IMP PMID:16571671

Further genes annotated to more specific terms (112):
Abi, Abl, Abp1, Akap200, Arfip, Arpc5, Atx2, Btk, CCDC53, Cdc42, CG10376, CG14427, CG1674, CG31715, CG31730, CG32066, CG4230, CG43658, CG43737, CG6891, CG7423, CG9288, Cip4, conu, Cortactin,
cpa, cpb, Crk, cta, Cyfip, DAAM, dia, ed, ena, Exn, FAM21, Fhos, fliI, flr, fog, Gbeta13F, gek, Gel, Ggamma1, gish, GMF, Hem, hep, HSPC300, if,
IRSp53, Kank, LamC, LRR, Lst8, Mhc, mir-1, Moe, mthl1, mtm, mwh, mys, Naa20A, Naa20B, Naa80, Naus, Nedd4, ninaC, nwk, p38b, pbl, PICK1, Pka-C1, Prm, PsGEF,
qua, Rab35, Rab5, Rac1, Rac2, Rho1, RhoBTB, RhoGAP15B, RhoGAP68F, RhoGAP92B, RhoGEF2, RhoGEF4, RhoL, Rhp, Rok, sals, SCAR, smog, spoon, sqh, Src64B, ssh, step, sti, Strump,
Svil, SWIP, Tm2, tmod, trio, tsl, twf, Vav, Vrp1, wash, WASp, Whamy

GO term: regulation of actin filament-based process
Any process that modulates the frequency, rate or extent of any cellular process that depends upon or alters the actin cytoskeleton.
Identifier: GO:0032970
Parent terms: is a regulation of cellular process
Regulates: regulates actin filament-based process
Child terms with annotated genes: regulation of actin cytoskeleton organization (111); regulation of actin filament-based movement (3)
